# SLC7A3

Organism: Homo sapiens
Source: Enrichr library BioPlex 2017
Set type: proteins that physically interact with the named protein or belong to its complex
Resource: http://bioplex.hms.harvard.edu/

Genes (13):
RXYLT1, TXNDC15, SDC2, SLC18A1, WDFY2, LPAR6, CLEC2D, RTN1, B3GNT1, LPAR1, IPPK, SLC17A2, SLC2A5
